GO term: L-alanine transmembrane transporter activity
Species: Sus scrofa
Database: Gene Ontology annotations
Description: Enables the transfer of L-alanine from one side of a membrane to the other. L-alanine is the L-enantiomer of 2-aminopropanoic acid.
Identifier: GO:0015180
Parent terms: is a L-amino acid transmembrane transporter activity; is a alanine transmembrane transporter activity
Aspect: molecular function
Evidence codes: IBA biological aspect of ancestor; IEA electronic annotation; ISS sequence or structural similarity

Genes annotated directly (3):
- SFXN1 (sideroflexin 1): enables, ISS; IEA
- SLC36A3 (solute carrier family 36 member 3): enables, IBA
- SLC7A8 (solute carrier family 7 member 8): enables, IEA

Genes annotated directly: enables, IBA; IEA (4):
SLC1A4, SLC36A1, SLC36A2, SLC36A4
